cholecystokinin receptor activity (GO:0004951)
Homo sapiens, miEAA, GO Annotations indirect mature

microRNAs (3):
- hsa-miR-148a-3p
- hsa-miR-148b-3p
- hsa-miR-152-3p
